Set: mitogen-activated protein kinase kinase binding (GO:0031434)
Species: Caenorhabditis elegans
Database: WormEnrichr library GO Molecular Function GeneRIF
Set type: genes linked to the term through PubMed papers that mention both

Genes (50):
ets-4 skn-1 pmk-1 dlk-1 cebp-1 mak-1 hda-1 lin-35 unc-22 glh-1 nipi-3 cdc-37 daf-16 ddb-1 shc-1 mig-2 daf-19 svh-2 kgb-1 madd-3 ire-1 mek-1 cul-4 ptrn-1 jnk-1
atf-7 fem-3 tra-1 pmk-3 fos-1 hsp-90 dcr-1 larp-1 gld-1 rnt-1 wdr-23 bli-3 csn-5 dapk-1 daf-12 let-7 pqn-41 ced-9 cpb-3 mpk-1 xbp-1 puf-8 tpa-1 goa-1 max-2
